GO term: purine-containing compound metabolic process
Species: Xenopus laevis
Database: Gene Ontology annotations
Description: The chemical reactions and pathways involving a purine-containing compound, i.e. any compound that contains purine or a formal derivative thereof.
Identifier: GO:0072521
Synonyms: purine and derivative metabolic process; purine-containing compound metabolism
Parent terms: is a metabolic process
Child terms with annotated genes: purine nucleobase metabolic process (7); purine nucleotide metabolic process (176); acyl-CoA metabolic process (38); coenzyme A metabolic process (11); purine nucleoside bisphosphate metabolic process (2); purine nucleoside metabolic process (9); urate metabolic process (2); purine-containing compound biosynthetic process (127); purine-containing compound catabolic process (54)
Aspect: biological process
Evidence codes: IEA electronic annotation

Genes annotated directly: acts upstream of or within, IEA (5):
- nme2.L (NME/NM23 nucleoside diphosphate kinase 2 L homeolog)
- nme2.S (NME/NM23 nucleoside diphosphate kinase 2 S homeolog)
- nme3.L (NME/NM23 nucleoside diphosphate kinase 3 L homeolog)
- kynu.L (kynureninase L homeolog)
- gck.L (glucokinase (hexokinase 4) L homeolog)

Further genes annotated to more specific terms (230):
rbks.L elovl1.S gapdh.S atp5pf.L g6pd.L hmgcs1.L acss1.L slc25a13.S ak1.S adcy3.L atp5mc3.S ak2.S gmpr2.S atp6v1b2.S atp5pb.L ak1.L baat.S acaca.S adcy1.L taldo1.L ppat.S pfkm.S prtfdc1.L gpi.L samhd1.L
foxk2.L gda.L rpia.L pfkp.S pgam2.L atp6v1b1.L mvk.L impdh1.L adi1.L dcakd.L pdha1.S adk.S mthfd1.L pank1.L ran.L pgls.L pfas.S atp5f1d.L elovl1.L hmgcs1.S hk1.L nudt19.L acly.S coasy.L nme6.L
adss2.L hmgcr.S dbt.L gmps.L aspdh.S pde4a.S adcy8.L ampd1.S acss1.S papss2.S eno3.L h6pd.S hmgcr.L urad.L paics.S bpgm.S pdhx.S atp6v1a.L nampt.L pdhx.L acly.L apip.S nadk2.S eno4.L qprt.L
acnat1.L suclg2.L nt5c2.L guk1.L hprt1.L aldob.S haao.L pgls.S mlycd.S pdhb.L nme6.S hkdc1.S guk1.S ppat.L gtpbp1.S pde4b.L atp5pd.L pgd.L pfkm.L aldoa.L atp5f1a.L uox.L gmps.S nme4.L nme9.L
aprt.L pfkp.L parp1.L prps2.L gucy2d.S pank3.S pgk1.L h6pd.L ogdh.S dlat.L atp5po.L gnai3.S slc25a12.L hk3.L slc25a13.L atp5pd.S urah.S ampd2.S acot2.L naprt.S ampd3.S shpk.L nme7.L atp5pf.S atp5f1a.S
papss1.L aldh1l1.L elovl7.S atp5f1c.S atp5f1d.S acot2.S ak4.L mvd.L pmvk.L pdhb.S pgam1.L nmnat1.L nme5.L nudt16.L nadsyn1.L atp5po.S atp5mc2.S bpgm.L ak2.L ppcs.L atp5pb.S eno1.L atic.S adsl.L atp5f1c.L
tpi1.S pde8a.S ak3.L nampt.S nme7.S ada.S nme3.S pdha1.L acss2.L adcy6.S atp5f1b.S elovl4.S fignl1.L atp5f1b.L shpk.S adcy6.L dbt.S hprt1.S eno1.S pde4b.S ada2.S atp6v1a.S acss2.2.L gpi.S adcy5.S
pde8a.L aldoc.L pkm.S adcy8.S hkdc1.L tpi1.L afmid.L pklr.S paics.2.L adss1.L elovl7.L atic.L gart.L pgam2.S paics.L gapdh.L adss1.S aldoa.S dcakd.S pkm.L nadk.L noct.L adcy7.L ada2.L elovl5.S
ampd1.L nt5dc4.L gucy1a2.S pde4c.S hk3.S gucy1b1.S nme4.S pgk1.S atp5mc2.L ak4.S rpe.S impdh2.S fitm2.L acot8.S atp5mg.L impdh2.L pgam1.S pank4.S atp6v1al.L adcy9.L urah.L adcy4.L pank1.S ak3.S pklr.L
atp5mc3.L gmpr.L elovl5.L aldob.L atp6v1b2.L
